Gene set: TG(20:2n6/o-18:0/18:4(6Z,9Z,12Z,15Z))
Species: Homo sapiens
Database: Harmonizome dataset HMDB Metabolites of Enzymes
Link: http://www.hmdb.ca/metabolites/HMDB53648
Set type: metabolite
Association: protein-metabolite associations by manual literature curation
Measurement: association by literature curation

Genes (34):
APOA1, APOA4, APOA5, APOB, APOC3, APOE, CD36, CEL, CES1, CETP, CPT1A, CPT1B, CPT2, DGAT1, DGAT2, LIPA, LIPC, LIPE, LIPF, LIPG, LPL, MGLL, MOGAT1, MOGAT2, MOGAT3,
MTTP, P4HB, PLB1, PNLIP, PNLIPRP1, PNLIPRP2, PNPLA3, PNPLA4, SLC27A1
